Organism: Homo sapiens
Source: miEAA, GO Annotations indirect mature

microRNAs (63):
- hsa-miR-370-3p
- hsa-miR-548ad-5p
- hsa-miR-4734
- hsa-miR-4753-3p
- hsa-miR-6797-5p
- hsa-miR-3125
- hsa-miR-548h-5p
- hsa-miR-548ak
- hsa-miR-559
- hsa-miR-149-3p
- hsa-miR-548ae-5p
- hsa-miR-548am-5p
- hsa-miR-6746-5p
- hsa-miR-1236-3p
- hsa-miR-548as-5p
- hsa-miR-3126-5p
- hsa-miR-548az-5p
- hsa-miR-548b-5p
- hsa-miR-4789-3p
- hsa-miR-6731-5p
- hsa-miR-548ap-5p
- hsa-miR-548y
- hsa-miR-548i
- hsa-miR-6893-3p
- hsa-miR-335-5p
- hsa-miR-548j-5p
- hsa-miR-548ar-5p
- hsa-miR-6882-3p
- hsa-miR-877-5p
- hsa-miR-3159
- hsa-miR-874-3p
- hsa-miR-548aq-5p
- hsa-miR-548c-5p
- hsa-miR-6515-3p
- hsa-miR-548o-5p
- hsa-miR-548n
- hsa-miR-653-5p
- hsa-miR-185-5p
- hsa-miR-1277-5p
- hsa-miR-1249-5p
- hsa-miR-548bb-5p
- hsa-miR-3163
- hsa-miR-548t-5p
- hsa-miR-6859-5p
- hsa-miR-320a-3p
- hsa-miR-615-3p
- hsa-miR-6809-3p
- hsa-miR-4641
- hsa-miR-375-3p
- hsa-miR-6875-5p
- hsa-miR-4779
- hsa-miR-548ab
- hsa-miR-548w
- hsa-miR-6869-5p
- hsa-miR-548d-5p
- hsa-miR-889-3p
- hsa-miR-8485
- hsa-miR-8085
- hsa-miR-548au-5p
- hsa-miR-4643
- hsa-miR-548ay-5p
- hsa-miR-3916
- hsa-miR-548a-5p

microRNA set: glycerol transmembrane transport (GO:0015793)
